Organism: Homo sapiens
Source: miEAA, NPInter mature

microRNAs (6):
- hsa-miR-154-3p
- hsa-miR-155-3p
- hsa-miR-29a-5p
- hsa-miR-29b-2-5p
- hsa-miR-338-3p
- hsa-miR-487a-3p

microRNA set: RP4-806M20.3
